Organism: Escherichia coli K-12
Source: Gene Ontology annotations
Aspect: biological process
Evidence codes: IEA electronic annotation; IMP mutant phenotype

Genes annotated directly (1):
- xylB (xylulokinase): acts upstream of or within, IMP PMID:6330500 | involved in, IEA

GO term: xylulose catabolic process
The chemical reactions and pathways resulting in the breakdown of xylulose, the ketopentose threo-2-pentulose.
Identifier: GO:0005998
Synonyms: xylulose breakdown; xylulose catabolism; xylulose degradation
Parent terms: is a xylulose metabolic process; is a pentose catabolic process
